benzoate-CoA ligase activity
Macaca mulatta, Gene Ontology annotations

Catalysis of the reaction: ATP + benzoate + CoA = AMP + benzoyl-CoA + diphosphate.

Identifier: GO:0018858
Parent terms: is a CoA-ligase activity
Aspect: molecular function
Evidence codes: IBA biological aspect of ancestor; IEA electronic annotation

Genes annotated directly (2):
- LOC696244 (acyl-coenzyme A synthetase ACSM2B, mitochondrial): enables, IBA
- ACSM1 (acyl-CoA synthetase medium chain family member 1): enables, IBA; IEA
